Organism: Danio rerio
Source: FishEnrichr library GO Biological Process GeneRIF Predicted zscore
Set type: genes predicted for the term from their co-expression with genes already linked to it

Genes (69):
chrnd, col4a6, sulf1, myod1, atp2a1, ednraa, egfl6, aplnra, popdc1, lef1, msrb3, mespaa, spred2b, cavin4b, pax2a, stac3, ldb3a, rbm24a, kif3a, crb3a, unc45b, and2, tshz3b, smad7, atoh1a,
ptgs2a, tnnt2c, fgf10a, ccndx, gfi1aa, smyd1a, otol1a, lgr4, adgrg6, dtnba, nkx2-5, mylpfa, actc2, col1a2, pdlim7, sgca, spns2, myf6, col2a1b, cdon, jam3b, srgap2, smyd1b, atp1a2a, mef2ca,
rapsn, tnnt3a, lrrc39, popdc2, pcsk5a, robo4, klf2a, fgfrl1b, musk, znf385c, trim63a, ppp2r3a, ngs, fgfr2, sox21a, tmod4, atf6, mybpc2b, cav3

Gene list: positive regulation of striated muscle cell differentiation (GO:0051155)
